Disease: autosomal dominant nonsyndromic deafness 72
Species: Rattus norvegicus
Database: Rat Genome Database disease ontology annotations
Description: An autosomal dominant nonsyndromic deafness that has material basis in heterozygous mutation in the SLC44A4 gene on chromosome 6p21.
Identifier: DOID:0080268
Synonyms: autosomal dominant deafness 72; DFNA72; HEARING LOSS, AUTOSOMAL DOMINANT 72; SLC44A4-RELATED CONDITION
Parent terms: is a autosomal dominant nonsyndromic deafness
Evidence codes: ISO sequence orthology

Genes annotated directly (1):
- Slc44a4 (solute carrier family 44, member 4): ISO from OMIM; ISO from ClinVar PMID:25741868
